COMPARTMENTS Text-mining Protein Localization Evidence Scores
Organism: Homo sapiens
Source: Harmonizome
gene-cellular compartment co-occurrence scores from text-mining biomedical abstracts

## extrahaustorial matrix
The space between the symbiont plasma membrane and the extrahaustorial membrane of the host. (Gene Ontology, GO_0085036)
Genes: RTP1, YME1L1

## myosin xviii complex
A myosin complex containing a class XVIII myosin heavy chain and associated light chains; myosin XVIII heavy chains contain an N-terminal PDZ domain. (Gene Ontology, GO_0031488)
Genes: MYO18A, DNAH8

## mitotic septin complex
A heterooligomeric septin complex that acts during mitotic cell division. (Gene Ontology, GO_0032151)
Genes: SEPTIN7, SEPTIN5, CENPE

## invertasome
A complex formed by a recombinase, a regulatory protein, and the DNA sequences bound by each protein; catalyzes a reversible site-specific recombination reaction that results in the alternate expression of one or more genes in various contexts. (Gene Ontology, GO_0031421)
Genes: HMGB2

## nuclear origin of replication recognition complex
A multisubunit complex that is located at the replication origins of a chromosome in the nucleus. (Gene Ontology, GO_0005664)
Genes: CDC6, LMNB2, CDT1, PCNA

## clrc ubiquitin ligase complex
An cullin-dependent E3 ubiquitin ligase/histone H3-K9 methyltransferase complex essential for heterochromatin assembly by RNAi. (Gene Ontology, GO_0043494)
Genes: SUV39H1, STC1, DNMT1, DNMT3B, PRKN

## protein-dna-rna complex
A macromolecular complex containing protein, DNA, and RNA molecules. (Gene Ontology, GO_0001114)
Genes: POLI

## megasporocyte nucleus
The nucleus of a megasporocyte, a diploid cell that undergoes meiosis to produce four megaspores, and its descendents. (Gene Ontology, GO_0043076)
Genes: H1-7, MRS2, CDC16, ISG15, AFP, REN

## minus-end kinesin complex
Any complex that includes a dimer of molecules from the kinesin superfamily and any associated proteins, and moves towards the minus end of a microtubule. (Gene Ontology, GO_0005872)
Genes: KIFC2, KIFC1, KIF5B, EEA1, RAC2

## preribosome, small subunit precursor
A preribosomal complex consisting of 20S pre-rRNA, ribosomal proteins including late-associating small subunit proteins, and associated proteins; a precursor of the eukaryotic cytoplasmic small ribosomal subunit. (Gene Ontology, GO_0030688)
Genes: GOLPH3, DNAH8

## myosin vi complex
A myosin complex containing one or more class VI myosin heavy chains and associated light chains. Myosin VI has a single IQ motif in the neck and a tail region with a coiled coil domain followed by a unique globular domain; a unique insertion that enables myosin VI to move towards the pointed or minus end of actin filaments. (Gene Ontology, GO_0031476)
Genes: MYO6, GIPC1, PTPN1, VEGFA, TSPO

## chloroplast small ribosomal subunit
The small subunit of a ribosome contained within a chloroplast. (Gene Ontology, GO_0022629)
Genes: YME1L1, RPS17

## curi complex
A protein complex that is involved in the transcription of ribosomal genes. In Saccharomyces this complex consists of Ckb2p, Utp22p, Rrp7p and Ifh1p. (Gene Ontology, GO_0032545)
Genes: ELANE, CSN1S1

## presynaptic active zone membrane
The membrane portion of the presynaptic active zone; it is the site where docking and fusion of synaptic vesicles occurs for the release of neurotransmitters. (Gene Ontology, GO_0048787)
Genes: UNC13B, NSF

## dendritic spine membrane
The portion of the plasma membrane surrounding a dendritic spine. (Gene Ontology, GO_0032591)
Genes: GRM1

## lewy body core
The center portion of a Lewy body. In Parkinson's disease, it contains a matted meshwork of filaments. (Gene Ontology, GO_1990037)
Genes: NEFM, NEFH

## erbb4-erbb4 complex
A homodimeric complex containing two monomers of the tyrosine kinase receptor ERBB4 (also called HER4). (Gene Ontology, GO_0038141)
Genes: ERBB4, ERBB3, ERBB2, NRG1, EGFR

## er proteasome complex
A proteasome found in the endoplasmic reticulum of a cell. (Gene Ontology, GO_0031596)
Genes: CYP1A2, CYP2E1

## plastid large ribosomal subunit
The larger of the two subunits of a plastid ribosome. Two sites on the ribosomal large subunit are involved in translation: the aminoacyl site (A site) and peptidyl site (P site). (Gene Ontology, GO_0000311)
Genes: YME1L1

## cellular bud membrane
The portion of the plasma membrane surrounding a cellular bud. (Gene Ontology, GO_0033101)
Genes: ATP11A

## secondary cell wall cellulose synthase complex
A large, multimeric protein complex which catalyzes the biosynthesis of cellulose for the plant secondary cell wall. In Arabidopsis, contains the essential component proteins CESA8, CESA7, and CESA4. (Gene Ontology, GO_0044568)
Genes: MEOX2, UGP2, CA8

## sperm mitochondrial sheath
The tightly packed helical sheath of ATP-producing mitochondria restricted to the midpiece of the sperm flagellum. (Gene Ontology, GO_0097226)
Genes: GPX5, GPX4, GPX1

## myb complex
A multisubunit complex consisting of Myb and other proteins that regulates site specific DNA replication, gene amplification and transcriptional repression. (Gene Ontology, GO_0031523)
Genes: ZNF346, LIN52, MYB, HDAC1, KMT2A

## post-lysosomal vacuole
A membrane-bounded intracellular vesicle formed late in the endocytic pathway when the pH in the vacuole becomes neutral prior to exocytosis. (Gene Ontology, GO_0032195)
Genes: PI3, DNAH8

## cbf3 complex
A multisubunit protein complex that binds to centromeric DNA and initiates kinetochore assembly. In yeast, this complex consists of four subunits, namely Ctf13p, Skp1p, Cep3p and Cbf2p. (Gene Ontology, GO_0031518)
Genes: SKP1, CENPS, UBE2H

## bat3 complex
An ER membrane insertion complex that acts by facilitating tail-anchored protein capture by ASNA1/TRC40. In mammals the complex contains Bat3, TRC35 and Ubl4A. (Gene Ontology, GO_0071818)
Genes: UBL4A, BAG6, GET3

## egfr-grb2-sos complex
A protein complex that contains the epidermal growth factor receptor (EGFR), Grb2 and the guanine nucleotide exchange factor Sos (or an ortholog thereof, such as mSos1), and is involved in linking EGFR activation to the p21-Ras pathway. (Gene Ontology, GO_0070620)
Genes: GRB2

## plastid small ribosomal subunit
The smaller of the two subunits of a plastid ribosome. (Gene Ontology, GO_0000312)
Genes: YME1L1, RPS17

## invadopodium membrane
The portion of the plasma membrane surrounding an invadopodium. (Gene Ontology, GO_0071438)
Genes: CTTN, FN1

## extrinsic component of intraperoxisomal membrane
The component of the intraperoxisomal membrane consisting of gene products and protein complexes that are loosely bound to one of its surfaces, but not integrated into the hydrophobic region. (Gene Ontology, GO_0005780)
Genes: PEX16

